# congenital disorder of glycosylation type IIk

Organism: Saccharomyces cerevisiae S288C
Source: Alliance of Genome Resources disease annotations
Evidence codes: IEA electronic annotation; IMP mutant phenotype; ISS sequence or structural similarity

A congenital disorder of glycosylation type II that has material basis in an autosomal recessive mutation of the TMEM165 gene on chromosome 4q12.

Associated genes (1):
- GDT1 (putative ribosome biosynthesis protein GDT1): implicated, IMP PMID:32047108; ISS based on TMEM165 (Hsa) PMID:32047108 | implicated via orthology, IEA based on TMEM165 (Hsa)

Identifier: DOID:0070263
Synonyms: carbohydrate deficient glycoprotein syndrome type IIk; CDG2k; CDG IIk; CDGIIk; CDG syndrome type IIk; congenital disorder of glycosylation type 2K
Parent terms: is a congenital disorder of glycosylation type II; is a autosomal recessive disease
